retinoschisis
Caenorhabditis elegans, Alliance of Genome Resources disease annotations

A vitreoretinal dystrophy characterized by splitting of the neuroretinal layers. It occurs in two forms: degenerative retinoschisis and X chromosome-linked juvenile retinoschisis.

Identifier: DOID:8465
Synonyms: degenerative retinoschisis; juvenile retinoschisis; retinoschises; RS
Parent terms: is a retinal degeneration
Evidence codes: IEA electronic annotation

Associated genes (4):
- tyr-1 (Putative tyrosinase-like protein tyr-1): implicated via orthology, IEA based on TYR (Hsa)
- tyr-2 (ShKT domain-containing protein): implicated via orthology, IEA based on TYR (Hsa)
- tyr-3 (Putative tyrosinase-like protein tyr-3): implicated via orthology, IEA based on TYR (Hsa)
- tyr-5 (Tyrosinase copper-binding domain-containing protein): implicated via orthology, IEA based on TYR (Hsa)
